MP_ABSENT_PHARYNGEAL_ARCH_ARTERIES
Mus musculus, MSigDB 2026.2.Mm, Mammalian Phenotype Ontology

absence of the vessels formed within the six (five in mammals) pairs of branchial arches in embryogenesis; in the adult, some of these vessels give rise to the great vessels

Exact source: MP:0012493

Members (8):
- Aldh1a2 (aldehyde dehydrogenase family 1, subfamily A2)
- Efnb2 (ephrin B2)
- Hand2 (heart and neural crest derivatives expressed 2)
- Hif1a (hypoxia inducible factor 1, alpha subunit)
- Pax9 (paired box 9)
- Rdh10 (retinol dehydrogenase 10 (all-trans))
- Ripply3 (ripply transcriptional repressor 3)
- Tbx1 (T-box 1)
